THO complex
Mus musculus, Gene Ontology annotations

The THO complex is a nuclear complex that is required for transcription elongation through genes containing tandemly repeated DNA sequences. The THO complex is also part of the TREX (TRanscription EXport) complex that is involved in coupling transcription to export of mRNAs to the cytoplasm. In S. cerevisiae, it is composed of four subunits: Hpr1p, Tho2p, Thp1p, and Mft1p, while the human complex is composed of 7 subunits.

Identifier: GO:0000347
Parent terms: is a nuclear protein-containing complex
Child terms with annotated genes: THO complex part of transcription export complex (7)
Aspect: cellular component
Evidence codes: IBA biological aspect of ancestor; IEA electronic annotation; ISO sequence orthology

Genes annotated directly (2):
- Thoc6 (THO complex 6): part of, IBA; IEA; ISO
- Thoc5 (THO complex 5): part of, ISO

Genes annotated directly: part of, IEA; ISO (4):
- Thoc1 (THO complex 1)
- Thoc2 (THO complex 2)
- Thoc2l (THO complex subunit 2-like)
- Thoc7 (THO complex 7)

Further genes annotated to more specific terms (1):
- Thoc3 (THO complex 3)
